# Macrophage, Artery, Aortic Aneurysm

Organism: Mus musculus
Source: CellMarker 2.0
Tissue: Artery
Condition: Aortic Aneurysm

Marker genes (5):
- C1qb (complement component 1, q subcomponent, beta polypeptide): experiment (PMID 32698686)
- Ccl4 (C-C motif chemokine ligand 4): experiment (PMID 32698686)
- Cd74 (CD74 antigen (invariant polypeptide of major histocompatibility complex, class II antigen-associated)): experiment (PMID 32698686)
- Cxcl2 (C-X-C motif chemokine ligand 2): experiment (PMID 32698686)
- Lyz2 (lysozyme 2): experiment (PMID 32698686)

Cell Ontology: CL:0000235
Papers: Single-Cell Transcriptomic Profiling of Vascular Smooth Muscle Cell Phenotype Modulation in Marfan Syndrome Aortic Aneurysm. Arteriosclerosis, thrombosis, and vascular biology 2020 (PMID 32698686)
